parabrachial part of the periaqueductal gray
Mus musculus, Enrichr library Allen Brain Atlas

Set type: genes expressed above or below the brain average in a brain structure
Resource: http://www.brain-map.org/

Up-regulated or higher (301):
1700024G13Rik, Abcc4, Acrv1, Aff4, Aida, Ak7, Aldob, Angpt4, Anxa2, Ap1s2, Arap3, Arhgap5, Arhgef15, Asb4, Asgr2, Asl, Ate1, Atp13a2, B3gnt5, Baiap3, Batf, Bbs9, Bnc2, Btnl9, C10ORF107,
C12ORF43, C19ORF40, C20ORF96, C21ORF91, C2ORF54, C2ORF70, C8g, C9ORF117, Ca9, Calcr, Carmil3, Casp9, Casq1, Catsperg2, Cbfb, Cbln3, Ccdc17, Ccdc180, Ccdc51, Ccl1, Ccl28, Cd79b, Cd83, Cd9, Cdc7,
Cdhr4, Cdkl1, Cdr2l, Cecr2, Cfap100, Chat, Chchd1, Chrna5, Clcnkb, Cldn7, Cnga2, Cntln, Crebl2, Crygd, Cubn, Cul4b, Cxcr4, Cygb, CYP2J2, Cyth3, Ddc, Dgcr2, Dipk1c, Disp1, Dkk1,
Dll1, Dnai3, Dnhd1, Dock6, Donson, Drc11, Dtl, Dusp22, Dzip3, Efhc1, En1, Enkur, Ephb1, Ephb3, Esr1, Exd1, Eya3, Fabp4, Fads2, Fam120c, Fam149a, Fam167a, Fam3b, Fam47c, Foxj1,
Gabrq, Galm, Gapt, Gch1, Ghdc, Gkap1, Glb1, Glra2, Gnai2, Gng13, Gpc5, Grb10, Gsto2, Gyg1, Heca, Hectd3, Hfm1, Hjurp, Hmgcll1, Hpse, Hsf5, Ibsp, Icmt, Il12a, Il18rap,
Il1r1, Invs, Isl2, Itga8, Itgad, Itpkb, Itpr3, Jag2, Jak1, Kcnb2, Kcnj1, KIAA1024L, Kif16b, Sco1, Krt16, Krt39, Larp4, Ldlrad3, Lhx1, Lipt1, Lmf1, Lrrc23, Lrrc36, Lrrc43, Lrrc46,
Mafk, Mageb5, Maob, Mapk15, Mapkapk3, Ebf3, Mcam, MGC50722, Miox, Mmp27, Mocs2, Mpeg1, Mybph, Myo1e, Nanos3, Nbr1, Ngfr, Nnat, Nol7, Nova1, Nphs1, Nr0b1, Nr0b2, Nt5c1a, Ntn1,
Nup35, Ocrl, Odad2, Oprl1, P4ha3, Pak4, Panx1, Paqr6, Pax5, Pcdh17, Pcdhac1, Pcdhb16, Pcdhgc4, Pcsk6, Pdcl2, Pdk3, Pgm1, Pik3c2a, Pip5kl1, Pirt, Pkia, Pla2g4f, Plaat1, Plce1, Plcxd3,
Plekhg1, Pnlip, Poglut1, Polr3k, Pou4f1, Ppef1, Ppil6, Prdm16, Prmt2, Psmb9, Ptprm, Rab33b, Rab9b, Rbm6, Rdm1, Rgs17, Rimklb, Riok1, Rnd2, Rnh1, Rps18, RPS4Y1, Rraga, Rtkn2, Rwdd2a,
S100a13, Samd4, Saxo4, Scrt2, Sdad1, Sdhaf3, Sema4d, Sema7a, Serpine2, Sh2d6, Shkbp1, Slc18a2, Slc26a3, Slc29a2, Slc2a2, Slc35e4, Slc6a11, Slc6a12, Slc6a4, Smad9, Sncg, Sntn, Sod1, Spata18, Srl,
Stbd1, Stk24, Ston2, Styxl2, Taf5, Tcf7l2, Tcp11x2, Tekt1, Tgif1, Tm2d3, Tm4sf1, Tmem117, Tmem121, Tmem204, Tmem212, Tmem39a, Tph2, Traf7, Trim66, Trim7, Trpv6, Tsen15, Tspan15, Tspan6, Ttc16,
Ttc21a, Ttll10, Ttll8, Uap1l1, Ube2q2, Ubfd1, Ubxn10, Ugt2a2, Unc5cl, Usp39, Vamp5, Vwa5b2, Washc4, Wdpcp, Wnt4, Wnt6, Yipf2, Zcwpw1, Zfp182, Zfp423, Zfp64, ZNF226, ZNF275, ZNF358, ZNF688,
ZNF773

Down-regulated or lower (300):
Plec, Chchd6, Tmem79, Eefsec, Osbpl6, Nol3, Gask1a, Nt5dc2, Stc1, Gbp7, Col4a4, Eaf2, A3galt2, Slc16a8, Rnf144b, Hsd3b7, Ankrd2, Dpagt1, Or51b6, Bcl2l12, ZNF208, Fance, F9, Gimap6, Dscam,
Zfpl1, Dpep1, Ctsh, Ftcd, Nup155, Rilpl2, Fam76b, Fezf1, Slc44a3, Rundc1, Il1a, Retn, Arl15, Dctpp1, Ttl, Ppfia2, Appbp2, Tmem9b, Emcn, Hoga1, Nup133, Cmpk1, ACSM2A, Cd96, Lcor,
Nckap5, Abcf1, Mogat2, Mbtps2, Zcchc24, Rin2, C2ORF88, Wdr54, Serpina10, Serp1, Adi1, Polr3f, Il6ra, Ramp3, Ccrl2, Hoxd13, Marveld2, Gtf2a1, Plek, Xkr8, Cimap1a, Sec63, CST9L, C9ORF85, Atp6v0a4,
Mbl2, Fxyd5, Tor1b, Pan3, Rcc1l, Zfp14, Cetn1, Tmem160, Vps37c, Zmat5, Sgce, Rnaseh2b, Edaradd, Tnni2, Fgf3, Baiap2l1, Setdb2, Matn2, C5ar1, Upp2, Nmt2, Homer2, Nfyb, Lyl1, Ube2f,
Hars2, Mesp1, L3mbtl3, C1qtnf7, Pxk, Vav1, Prkab1, Carm1, Thpo, Prss23, Fscn3, Yap1, Olah, Prdm9, Syt8, Hgfac, Rspo3, Rab17, Atp10b, Hfe, Mcee, Tlr7, Hyal3, Nudt7, C19ORF24,
Asb6, Dlat, Trpm6, Bik, Serpina5, Aup1, Fars2, Rcc1, Ppp1r9b, Fgg, Habp2, Rab7b, Phospho2, Gpx6, Icam2, Col5a2, Dppa4, Ikzf3, Foxr1, Rangrf, Rpl3l, Matn1, Tcl1, Ifrd2, Gdf9,
Jmjd8, Kera, Lect2, Vrk2, Angpt1, Angpt2, Farp2, Nt5c, Uggt2, DEFB116, Slc30a8, Phf23, Fgd2, Il5, Sh3bp1, Duoxa1, Grhpr, Ncr1, Hs1bp3, Atp11b, Mmp19, UGT1A3, Vps13c, Mpo, Fbp1,
Adam21, Nkd1, Gnmt, Dapl1, Arhgap1, Vps4a, Thop1, Hspb3, Mpdu1, Dennd10, Mfap2, Grhl1, Amacr, Rybp, Mtr, Tox3, Ucp2, Tomm6, Kmt5c, Htr3a, Hsd17b13, Zdhhc6, Rcn3, Il17re, Wdr36,
Lmo7, Wee2, Sult1c2, Upk1a, Necap2, Trib3, Gpr119, C11ORF24, Ccnb1, Pwp1, Gal3st1, Grap2, Emilin1, Morc1, Ldoc1, Tnfaip8l1, Cybrd1, Ctsk, Inmt, Npbwr1, Vps16, Cd226, DAZ2, Tapbpl, Zdhhc4,
C1ORF54, Rasgrp4, Mkrn1, Chrng, Coq10b, Ccs, Mpg, Il18bp, C3ORF30, Rtn4rl1, Uhrf1, Thbs2, Magt1, Zfp296, Ndc80, Nasp, C1qtnf2, Bcl7c, Cpa1, Tmem196, Coro1a, Fbp2, Zfp507, Lpar3, C3ORF38,
Gtf3c5, Clvs2, Zfyve1, Pter, Comt, Dmbt1, C1ORF112, Get4, Ttc22, Hrh2, Fyco1, Pdzrn3, Sec16b, Shisa2, Dlgap3, Cripto, Tmem181a, Rab27a, CYP3A5, Anxa13, Fbxo8, Tph1, Sh2d4b, Cchcr1, UGT1A4,
Zfp42, Bnc1, Pah, Sirt5, Acmsd, Eif4ebp2, Dok3, Cinp, Emg1, Fbxo6, Proc, Bhlha15, Top3b, C1ORF56, Fgl1, Twf2, Pla2g15, F10, Dnajb11, Oma1, Sstr5, Antxrl, Yeats2, Cdk19, C5ORF30
